lymphocyte migration into lymph node (GO:0097022)
Homo sapiens, miEAA, GO Annotations indirect mature

microRNAs (138):
- hsa-let-7a-3p
- hsa-let-7a-5p
- hsa-let-7b-3p
- hsa-let-7b-5p
- hsa-let-7f-1-3p
- hsa-let-7f-2-3p
- hsa-miR-101-3p
- hsa-miR-106b-3p
- hsa-miR-10a-3p
- hsa-miR-1180-3p
- hsa-miR-1185-1-3p
- hsa-miR-1185-2-3p
- hsa-miR-125b-5p
- hsa-miR-126-5p
- hsa-miR-1279
- hsa-miR-1297
- hsa-miR-130a-5p
- hsa-miR-130b-5p
- hsa-miR-134-3p
- hsa-miR-136-5p
- hsa-miR-141-5p
- hsa-miR-144-3p
- hsa-miR-149-5p
- hsa-miR-155-5p
- hsa-miR-181a-2-3p
- hsa-miR-183-5p
- hsa-miR-186-5p
- hsa-miR-18a-3p
- hsa-miR-192-5p
- hsa-miR-193b-3p
- hsa-miR-197-3p
- hsa-miR-199a-3p
- hsa-miR-199a-5p
- hsa-miR-19a-3p
- hsa-miR-19b-3p
- hsa-miR-21-5p
- hsa-miR-2114-3p
- hsa-miR-2115-5p
- hsa-miR-215-5p
- hsa-miR-224-3p
- hsa-miR-23a-3p
- hsa-miR-23b-3p
- hsa-miR-23c
- hsa-miR-24-1-5p
- hsa-miR-2467-5p
- hsa-miR-2682-3p
- hsa-miR-26a-5p
- hsa-miR-26b-5p
- hsa-miR-27a-3p
- hsa-miR-27b-3p
- hsa-miR-300
- hsa-miR-302a-5p
- hsa-miR-302f
- hsa-miR-3143
- hsa-miR-3188
- hsa-miR-32-3p
- hsa-miR-320a-3p
- hsa-miR-331-3p
- hsa-miR-335-5p
- hsa-miR-338-3p
- hsa-miR-3662
- hsa-miR-3685
- hsa-miR-378a-3p
- hsa-miR-381-3p
- hsa-miR-383-3p
- hsa-miR-384
- hsa-miR-3913-3p
- hsa-miR-3975
- hsa-miR-3977
- hsa-miR-423-3p
- hsa-miR-4268
- hsa-miR-4272
- hsa-miR-4448
- hsa-miR-4465
- hsa-miR-4477a
- hsa-miR-4490
- hsa-miR-452-5p
- hsa-miR-4530
- hsa-miR-4639-5p
- hsa-miR-4652-3p
- hsa-miR-4666a-3p
- hsa-miR-4676-3p
- hsa-miR-4700-3p
- hsa-miR-4743-3p
- hsa-miR-4774-5p
- hsa-miR-4775
- hsa-miR-4789-5p
- hsa-miR-4795-3p
- hsa-miR-485-5p
- hsa-miR-489-3p
- hsa-miR-493-5p
- hsa-miR-5007-3p
- hsa-miR-506-3p
- hsa-miR-515-5p
- hsa-miR-516a-3p
- hsa-miR-516b-3p
- hsa-miR-519e-5p
- hsa-miR-548a-3p
- hsa-miR-548ar-3p
- hsa-miR-548az-3p
- hsa-miR-548e-3p
- hsa-miR-548f-3p
- hsa-miR-550a-5p
- hsa-miR-5571-5p
- hsa-miR-5582-3p
- hsa-miR-5586-5p
- hsa-miR-5697
- hsa-miR-590-3p
- hsa-miR-606
- hsa-miR-6076
- hsa-miR-615-3p
- hsa-miR-6509-3p
- hsa-miR-6512-3p
- hsa-miR-6720-5p
- hsa-miR-6755-3p
- hsa-miR-6764-3p
- hsa-miR-6772-3p
- hsa-miR-6780a-3p
- hsa-miR-6781-3p
- hsa-miR-6797-3p
- hsa-miR-6819-3p
- hsa-miR-6823-3p
- hsa-miR-6824-3p
- hsa-miR-6849-3p
- hsa-miR-6877-3p
- hsa-miR-6884-5p
- hsa-miR-6885-3p
- hsa-miR-7-1-3p
- hsa-miR-7-2-3p
- hsa-miR-7114-5p
- hsa-miR-7162-5p
- hsa-miR-7849-3p
- hsa-miR-8063
- hsa-miR-877-3p
- hsa-miR-892c-3p
- hsa-miR-93-3p
- hsa-miR-944
- hsa-miR-98-3p
